Gene list: myeloid cell differentiation (GO:0030099)
Species: Danio rerio
Database: FishEnrichr library GO Biological Process GeneRIF
Set type: genes linked to the term through PubMed papers that mention both

Genes (9):
- irf8 (interferon regulatory factor 8)
- ism1 (isthmin 1)
- jak2a (Janus kinase 2a)
- kdm6bb (lysine demethylase 6B b)
- LOC101885606 (uncharacterized LOC101885606)
- myd88 (MYD88 innate immune signal transduction adaptor)
- sox4a (SRY-box transcription factor 4a)
- sp7 (Sp7 transcription factor)
- spi1b (Spi-1 proto-oncogene b)
